Organism: Homo sapiens
Source: Enrichr library lncHUB lncRNA Co-Expression
Set type: genes whose expression correlates most with the named gene across public RNA-seq samples
Resource: https://amp.pharm.mssm.edu/lnchub/

Genes (100):
- ADGRE2 (adhesion G protein-coupled receptor E2)
- AGO3 (argonaute RISC catalytic component 3)
- ANKAR (ankyrin and armadillo repeat containing)
- ANKRD36 (ankyrin repeat domain 36)
- ANKRD36B (ankyrin repeat domain 36B)
- ARID1B (AT-rich interaction domain 1B)
- ARL17A (ARF like GTPase 17A)
- ARL17B (ARF like GTPase 17B)
- ATG16L2 (autophagy related 16 like 2)
- ATP8B4 (ATPase phospholipid transporting 8B4 (putative))
- BAHCC1 (BAH domain and coiled-coil containing 1)
- BTBD18 (BTB domain containing 18)
- C6orf163 (chromosome 6 open reading frame 163)
- CARD8 (caspase recruitment domain family member 8)
- CCDC200 (coiled-coil domain containing 200)
- CD160 (CD160 molecule)
- CD84 (CD84 molecule)
- CD96 (CD96 molecule)
- CDK6 (cyclin dependent kinase 6)
- CERKL (CERK like autophagy regulator)
- CHST12 (carbohydrate sulfotransferase 12)
- CNTRL (centriolin)
- CSF3R (colony stimulating factor 3 receptor)
- DENND3 (DENN domain containing 3)
- DNAH1 (dynein axonemal heavy chain 1)
- DOCK2 (dedicator of cytokinesis 2)
- EBLN2 (endogenous Bornavirus like nucleoprotein 2)
- FAM186B (family with sequence similarity 186 member B)
- GAB3 (GRB2 associated binding protein 3)
- GOLGA8H (golgin A8 family member H)
- GOLGA8K (golgin A8 family member K)
- GOLGA8N (golgin A8 family member N)
- GOLGA8O (golgin A8 family member O)
- GOLGA8Q (golgin A8 family member Q)
- GOLGA8R (golgin A8 family member R)
- GOLGA8T (golgin A8 family member T)
- GPR174 (G protein-coupled receptor 174)
- GRIFIN (galectin-related inter-fiber protein)
- HSH2D (hematopoietic SH2 domain containing)
- INO80D (INO80 complex subunit D)
- ITGA4 (integrin subunit alpha 4)
- KMT2A (lysine methyltransferase 2A)
- KMT2D (lysine methyltransferase 2D)
- LRRC37A (leucine rich repeat containing 37A)
- LRRC37A2 (leucine rich repeat containing 37 member A2)
- MACROH2A1 (macroH2A.1 histone)
- MIS18BP1 (MIS18 binding protein 1)
- MPHOSPH9 (M-phase phosphoprotein 9)
- MYCBP2 (MYC binding protein 2)
- N4BP2L2 (NEDD4 binding protein 2 like 2)
- NCKAP1L (NCK associated protein 1 like)
- NFE2 (nuclear factor, erythroid 2)
- NKTR (natural killer cell triggering receptor)
- NPIPB5 (nuclear pore complex interacting protein family member B5)
- NPIPB8 (nuclear pore complex interacting protein family member B8)
- NPIPB9 (nuclear pore complex interacting protein family member B9)
- NUTM2G (NUT family member 2G)
- OGT (O-linked N-acetylglucosamine (GlcNAc) transferase)
- OR13D1 (olfactory receptor family 13 subfamily D member 1)
- PDE7A (phosphodiesterase 7A)
- PIK3R6 (phosphoinositide-3-kinase regulatory subunit 6)
- PIKFYVE (phosphoinositide kinase, FYVE-type zinc finger containing)
- PPIP5K2 (diphosphoinositol pentakisphosphate kinase 2)
- RGL4 (ral guanine nucleotide dissociation stimulator like 4)
- RGS18 (regulator of G protein signaling 18)
- S100PBP (S100P binding protein)
- S100Z (S100 calcium binding protein Z)
- SLC60A2 (solute carrier family 60 member 2)
- SMG1 (SMG1 nonsense mediated mRNA decay associated PI3K related kinase)
- SPDYE1 (speedy/RINGO cell cycle regulator family member E1)
- SPDYE16 (speedy/RINGO cell cycle regulator family member E16)
- SPDYE17 (speedy/RINGO cell cycle regulator family member E17)
- SPDYE2 (speedy/RINGO cell cycle regulator family member E2)
- SPDYE21 (speedy/RINGO cell cycle regulator family member E21)
- SPDYE2B (speedy/RINGO cell cycle regulator family member E2B)
- SPDYE3 (speedy/RINGO cell cycle regulator family member E3)
- SPDYE5 (speedy/RINGO cell cycle regulator family member E5)
- SPDYE6 (speedy/RINGO cell cycle regulator family member E6)
- SPDYE8 (speedy/RINGO cell cycle regulator family member E8)
- SPDYE9 (speedy/RINGO cell cycle regulator family member E9)
- SPN (sialophorin)
- TAS2R10 (taste 2 receptor member 10)
- TAS2R43 (taste 2 receptor member 43)
- TEC (tec protein tyrosine kinase)
- TEX52 (testis expressed 52)
- TMEM106A (transmembrane protein 106A)
- TNRC6B (trinucleotide repeat containing adaptor 6B)
- TSSK4 (testis specific serine kinase 4)
- TUT4 (terminal uridylyl transferase 4)
- TXK (TXK tyrosine kinase)
- VPS13C (vacuolar protein sorting 13 homolog C)
- ZMYM6 (zinc finger MYM-type containing 6)
- ZNF141 (zinc finger protein 141)
- ZNF169 (zinc finger protein 169)
- ZNF207 (zinc finger protein 207)
- ZNF611 (zinc finger protein 611)
- ZNF660 (zinc finger protein 660)
- ZNF70 (zinc finger protein 70)
- ZNF808 (zinc finger protein 808)
- ZNF852 (zinc finger protein 852)

Gene list: ANKRD33B-AS1
